FRK (fyn related Src family tyrosine kinase)
Homo sapiens, KEA3, prePPI library

Content: binding partners predicted by PrePPI

Interacting proteins (402):
ABI1, ABI3, ABL1, ABL2, ACBD3, ACVR1, ACVR1C, ACVR2A, ADRB2, AHI1, AKT1, ALK, APC, APP, AR, ARAF, ARHGEF26, ARHGEF38, ASPH, ATM, ATP1B1, ATP5F1A, AURKA, AXL, B4GALT1,
BCAR1, BCL2, BCL6, BECN1, BLK, BMPR1A, BMPR1B, BMPR2, BMX, BNIP2, BRAF, BRCA1, BTK, CAMK1, CAMK1D, CAMK2D, CAMK2G, CAMKK2, CAPN1, CASK, CASP3, CBL, CBLB, CBLC, CCNA2,
CD164, CD2AP, CDH1, CDK1, CDK10, CDK11B, CDK13, CDK14, CDK18, CDK2, CDK4, CDK6, CDK8, CDK9, CDKN1B, CDKN2A, CEBPA, CHEK1, CHERP, CHUK, CIT, CLK3, CLK4, CMA1, COBL,
COBLL1, CRK, CRKL, CSK, CSNK1A1, CSNK1E, CSNK2A1, CSNK2A3, CTNNB1, CTRB1, CTTN, CUL1, CUL2, CUL3, CUL4A, CUL5, CXADR, DAPK1, DAPK2, DAPK3, DBNL, DDR1, DDR2, DDX3X, DLG3,
DLG5, DNM1, DTX3, DUSP10, DUSP9, DYRK1A, EEF2K, EGFR, EIF2AK1, EIF2AK2, ENAH, EP300, EPHA1, EPHA10, EPHA2, EPHA3, EPHA4, EPHA5, EPHA7, EPHA8, EPHB2, EPHB3, EPHB4, EPHB6, EPS8,
EPS8L2, ERBB2, ERBB3, ERBB4, ERN2, ESR1, ETS1, EZR, FER, FES, FGFBP1, FGFR1, FGFR2, FGFR3, FGFR4, FGFRL1, FGR, FLT1, FN1, FNBP1L, FRMD4B, FRS2, FUT8, FYB1, FYN,
GJA1, GRAP, GRB10, GRB14, GRB2, GRK2, GRK5, GSK3B, GUCY2C, GZMA, HCK, HCLS1, HDAC1, HDAC2, HDAC4, HGS, HIPK3, HRAS, HSF1, HSP90AA1, HSP90AB1, HSPA5, IFNLR1, IGF1R, IKBKB,
IL20RB, IL6ST, ILK, INPP5D, INPPL1, INSR, IRAK1, IRAK4, IRF6, IRS1, IRS2, ITCH, ITK, ITSN1, JAG1, JAG2, JAK1, JAK2, JAK3, JUN, JUND, KALRN, KAT2B, KDM6B, KDR,
KHDRBS1, KIT, KRAS, KSR2, LCK, LIMK1, LRRK1, LRRK2, LYN, MAP2K1, MAP2K2, MAP2K7, MAP3K10, MAP3K11, MAP3K13, MAP3K2, MAP3K20, MAP3K21, MAP3K3, MAP3K4, MAP3K5, MAP3K7, MAP3K8, MAP3K9, MAP4K3,
MAP4K5, MAPK1, MAPK10, MAPK3, MAPK6, MAPK8, MAPK8IP1, MAPK9, MAPKAPK5, MARK2, MARVELD2, MATK, MCC, MERTK, MET, MIA2, MPP7, MSN, MST1R, MYC, MYLK, MYO3B, NBN, NCF1, NCK1,
NCK2, NEDD9, NLK, NPHP1, NPM1, NRAS, NRBP1, NTRK1, OSR1, OSR2, OVOL2, OXSR1, PAK1, PAK2, PCBP1, PDGFRA, PDGFRB, PDPK1, PHKG2, PKN1, PKN2, PKN3, PLCG2, PLEKHH3, PLG,
PLK1, PLK2, PLS1, PLS3, PML, PPARG, PRKAA1, PRKAA2, PRKACA, PRKACB, PRKCA, PRKCD, PRKCE, PRKCI, PRKD1, PRKX, PRKY, PRSS3, PSMD1, PSMD4, PTEN, PTK2, PTK2B, PTK6, PTK7,
PTPN11, PTPRF, PTPRK, RAC1, RAD23B, RAF1, RASA1, RB1, RBBP4, RBPJ, RET, RIPK1, RIPK2, ROR2, ROS1, RPS6KA1, RPS6KA3, RPS6KA5, RPS6KB1, RXRA, RYK, SAMSN1, SCIN, SCYL2, SEC23A,
SF3B2, SF3B4, SFN, SGK2, SGK3, SH3RF2, SH3RF3, SH3TC1, SH3YL1, SHC1, SIK1, SIK3, SIRT1, SKAP2, SLA, SLK, SMAD1, SMAD2, SMAD3, SMAD4, SMARCA2, SOCS1, SOCS4, SOCS5, SOS1,
SOX2, SPEG, SQSTM1, SRC, SRMS, SRPK2, STAT1, STAT3, STK11, STK17B, STK26, STK3, STK4, STRN, STYK1, SUMO1, SUMO2, SYK, TBCK, TEC, TENM1, TESK2, TFAP4, TGFBR1, TLK1,
TMEM62, TNK2, TNS2, TOB1, TOR1AIP1, TP53, TRIB1, TRIB3, TRIM24, TRIM28, TSC2, TTBK2, TXK, UBC, UBD, VARS1, VAV2, VAV3, VCAM1, VCP, VDR, VRK3, YES1, YWHAB, YWHAE,
YWHAQ, YWHAZ
